Organism: Bos taurus
Source: Gene Ontology annotations
Aspect: cellular component
Evidence codes: ISS sequence or structural similarity

Genes annotated directly (1):
- CFAP206 (cilia and flagella associated protein 206): colocalizes with, ISS

Further genes annotated to more specific terms (42):
- CFAP107 (cilia and flagella associated protein 107)
- CFAP126 (cilia and flagella associated protein 126)
- CFAP141 (cilia and flagella associated protein 141)
- CFAP144 (cilia and flagella associated protein 144)
- CFAP161 (cilia and flagella associated protein 161)
- CFAP20 (cilia and flagella associated protein 20)
- CFAP210 (cilia and flagella associated protein 210)
- CFAP276 (cilia and flagella associated protein 276)
- CFAP45 (cilia and flagella associated protein 45)
- CFAP52 (cilia and flagella associated protein 52)
- CFAP53 (cilia and flagella associated protein 53)
- CFAP68 (cilia and flagella associated protein 68)
- CFAP77 (cilia and flagella associated protein 77)
- CFAP90 (cilia and flagella associated protein 90)
- CFAP95 (cilia and flagella associated protein 95)
- CIMIP2A
- CIMIP2C
- EFCAB6 (EF-hand calcium binding domain 6)
- EFHB (EF-hand domain family member B)
- EFHC1 (EF-hand domain containing 1)
- EFHC2 (EF-hand domain containing 2)
- ENKUR (enkurin, TRPC channel interacting protein)
- MNS1 (meiosis specific nuclear structural 1)
- NME7 (NME/NM23 family member 7)
- PACRG (parkin coregulated)
- PIERCE1
- PIERCE2
- RIBC1 (RIB43A domain with coiled-coils 1)
- RIBC2 (RIB43A domain with coiled-coils 2)
- SAXO4
- SPAG8 (sperm associated antigen 8)
- SPMIP10
- SPMIP11
- SPMIP8
- SPMIP9
- TEKT1 (tektin 1)
- TEKT2 (tektin 2)
- TEKT3 (tektin 3)
- TEKT4 (tektin 4)
- TEKT5 (tektin 5)
- TEKTIP1 (tektin bundle interacting protein 1)
- TEKTL1 (tektin like 1)

GO term: A axonemal microtubule
A complete microtubule with 13 protofilaments that fuses with an incomplete microtubule called B tubule (containing 10 protofilaments only) to form an axonemal outer doublet. Inner and outer dynein arms, as well as the radial spoke, are attached to the A tubule.
Identifier: GO:0097649
Parent terms: is a axonemal microtubule; part of axonemal doublet microtubule
Child terms with annotated genes: axonemal A tubule inner sheath (29); axonemal B tubule inner sheath (13)
